Organism: Rattus norvegicus
Source: Gene Ontology annotations
Aspect: molecular function
Evidence codes: EXP inferred from experiment; IBA biological aspect of ancestor; IDA direct assay; IEA electronic annotation; ISO sequence orthology

Genes annotated directly (5):
- Acot12 (acyl-CoA thioesterase 12): enables, IDA PMID:11322891; IEA; IBA; ISO
- Acaa2: enables, EXP PMID:16476568; IEA; ISO
- Acot8 (acyl-CoA thioesterase 8): enables, EXP PMID:11785945; IEA; ISO
- Acot9 (acyl-CoA thioesterase 9): enables, ISO
- Acat2l1: enables, IEA

GO term: acetyl-CoA hydrolase activity
Catalysis of the reaction: acetyl-CoA + H2O = acetate + CoA + H+.
Identifier: GO:0003986
Parent terms: is a acyl-CoA hydrolase activity
